LMX1B (LIM homeobox transcription factor 1 beta)
Homo sapiens, ChEA3 tissue library, circulatory

Content: genes co-expressed with the factor in samples of this tissue

Co-expressed genes (300):
SYT8, CHMP4C, CDHR1, HNF4G, SYP, CEP72, TMEM238, MISP, FAM241B, RP13-726E6.2, SFMBT1, MACROD2, FAAHP1, CRIP1, P2RX5, SULT2B1, ERVK3-1, BATF3, C2orf15, RPS6KA1, RIMKLA, IFNLR1, C10orf95, TUBB4A, ZBED2,
CTRL, IGSF3, ARRB2, CTSV, KIF5C, ANKRD18A, MLF1, EMG1, PLEKHG4B, DLX4, PARD6G, RHEX, CRB3, H2AZ2, CYRIB, KCNAB2, AFG3L1P, ARHGAP8, RP4-583P15.14, RP11-369K16.1, ENO3, TUBA4A, TLCD3B, ILKAP, TMEM40,
POU5F1, WDR62, TEDC1, MT1F, DOK7, MANEAL, SURF2, ZBTB35, NUP210, COCH, CCDC150, ARHGAP45, DBNDD2, PDZD4, DDX27, TRIM7, BUD23, DNAJB6, LRRN4, PHF21B, LIPC, TERT, PARD6A, BRD7, ZIC2,
OTUD7A, RP11-402K9.1, NEUROG2, TP73, MNX1, USP43, PRSS22, MAPK8IP2, LITAF, BCAS4, LLGL2, ELF3, KRT8, SPINT2, KCNN1, UGT2B7, RAB19, DNLZ, VSTM1, LSR, IQCC, BAIAP2L1, SLCO4A1, RASGEF1C, PAX2,
GALNT14, LARGE2, LAT2, RP11-577H5.1, CENPM, PTPN3, NETO1, C1QL4, H2AB3, MCIDAS, HMGB2P1, AK7, CDKN2D, RYKP1, ADGRB1, TRIM9, HAUS8, GRTP1, BRSK2, ZNF165, E2F2, FAAP24, NOP58, C1QL1, WHRN,
PCIF1, FBXO2, NOTUM, KIRREL2, CA10, PDZK1IP1, PIGH, CD70, S100A2, MT1X, ZBED10P, CTD-2124B8.2, MED9, INSM2, BRIX1, STRBP, GLMN, ARHGEF16, CAPSL, PRR5-ARHGAP8, ANO9, CDRT15P10, FAM133B, AP1M2, GJB3,
LRTM2, TINAG, NUDT1, QPRT, ZNF701, TRAF2, ARSF, CSPG5, CAMSAP3, SLC2A8, BICDL1, RP11-193F5.4, NBEAP3, MND1, BEGAIN, HNRNPA1P68, WFDC2, IMMP1L, SACK1B, RGS14, XK, ZNF473, HOXC13, DHODH, QTGAL,
H2AB2, PASK, ASPNAT, KIAA0319, KREMEN2, ORC6, TMEM184A, ZNF585A, BTG3, TYMP, IL18, PROC, SLC48A1, PTCD1, RARRES2P6, RP5-1073F15.1, CLPSL2, CATSPERZ, WWOX, KLHDC4, NPIPA3, CFAP52, SFN, SPIRE2, KISS1R,
MOB3B, IGDCC3, HOXD11, MYBL2, LHX1, CCDC77, CATSPERB, SEPTIN14P12, CITED1, EZR, RIPK4, LY6K, SGPP2, LBX1, CDC42BPG, RBM11, SHMT1, KCTD14, FAM184A, CMC2, CITED4, UCN2, PLBD1, HNF1B, DMKN,
HNRNPA1P3, IL22RA1, FAM209B, GRIN2C, AL355480.3, EEF1A2, PCP2, RAP1GAP, CYP27C1, SPATA33, TIMM17B, GAD1, MCOLN2, RPA3, RIMS3, CCT6A3P, FAM217B, AC208162.1, AC225828.1, AC254847.1, KIF2C, CENATAC, GRB7, PTH2R, LPO,
RP11-212D19.4, CCL28, NCOR1P1, AC108925.1, RP3-454G6.2, PROX2, CCL19, OR1J1, OTX1, MT1JP, SLC15A2, CTC-559E9.6, MIA2, FAXC, PKP3, MORN3, RTN4R, RGS13, FAM43B, XKR9, HAP1, NFS1, EVPL, DLX1, CHAF1B,
RP11-77K12.7, GJB7, MRPS30, PI4KAP1, ZNF57, KRT16, LRRC61, RHEBL1, RP5-994D16.12, CLDN1, CDT1, HMSD, HCAR1, MTG2, CTD-3141N22.1, KRT32, MAPT, SNRPGP1, ZNF81, MYO5B, COQ10A, HENMT1, RGL4, ELAVL2, CYP2D7
